Rab protein signal transduction
Canis lupus familiaris, Gene Ontology annotations

An intracellular signaling cassette in which a small monomeric GTPase of the Rab subfamily relays a signal.

Identifier: GO:0032482
Parent terms: is a small GTPase-mediated signal transduction
Aspect: biological process
Evidence codes: IBA biological aspect of ancestor; IEA electronic annotation; ISS sequence or structural similarity

Genes annotated directly (2):
- GDI1 (GDP dissociation inhibitor 1): involved in, ISS
- EXPH5 (exophilin 5): involved in, IBA; IEA

Genes annotated directly: involved in, IEA (13):
RAB33B, RAB4A, RAB9B, RAB4B, RAB9A, RAB39A, RAB39B, RAB12, RAB35, RAB15, RAB30, RAB21, RAB33A
